Organism: Homo sapiens
Source: Harmonizome dataset Klijn et al., Nat. Biotechnol., 2015 Cell Line Gene Expression Profiles
Set type: cell line
Association: gene-cell line associations by differential expression of gene across cell lines
Measurement: gene expression by RNA-seq

High expression (1566):
PLD6, ARL6, ACTR10, NPAS1, PTBP2, PABPN1, EYS, CROCC, BCL2L2-PABPN1, AGL, KCNAB3, RABEPK, EFNB3, PELI2, DPH1, TBC1D23, RHBDL3, TFAP4, EXOC5, EEF2K, DLG4, ZBTB12, OVCA2, TRMT11, BCL2L2,
KRABD2, ADCY10, POU2F1, IFT172, TAF1B, NCBP2, XPO4, ARR3, PFAS, METTL16, FBXO25, DVL2, KIAA1958, CAMKK1, SLC29A4, SCAMP1, PELP1, NISCH, MNT, HPCA, ARL4D, LNP1, LHX4, GNRHR, GNB3,
TMEM177, SLC38A5, MAK, MCC, RPGRIP1, C19orf44, SPAG7, RPAIN, USP49, PLEKHM3, CHN2, MYBBP1A, TRAP1, POLR3D, NAA30, MEIOB, RGS9BP, HOMEZ, ARMH4, POLR3E, CROCCP2, JMY, KIRREL2, NRL, MED25,
GARNL3, COQ8A, LRFN1, TSPAN9, MSI1, SVBP, ANKRD13B, SYP, MIOS, KPNA5, MYC, ADPRM, MSI2, SEPTIN4, CHERP, CRTC1, CACNB2, PTPRU, KIAA1614, BLMH, HDAC5, BCKDHA, PCBP4, PDHA1, ABCA5,
FSD1L, PDE6G, ELP5, SGSM2, SSBP3, ATP1A3, GRIPAP1, RAB3GAP1, RABEP1, LHX4-AS1, ALMS1, AP5M1, PEMT, RIOX2, GPLD1, FUBP1, GTPBP3, PDE4C, SLIT1, ALG3, DHPS, GDF1, MAST1, CYP27B1, RAB41,
WDTC1, PVT1, FAM234B, DOC2A, CRHR1, E2F6, NINL, OPRL1, FBXO10, B9D1, LLGL1, FXR2, CASZ1, KATNIP, NAA25, AURKB, SLC68A1, FASTKD1, ARRB2, POTEF, SEC63, DHX33, UNC119, LOC100506596, KCNN1,
EMILIN3, NUDT3, MACO1, CENPV, NCBP2AS2, AMER1, PRKDC, NXPH4, WDCP, TSR1, SUZ12P1, CRYBG3, EFCAB10, CASKIN1, YWHAE, WRAP53, NUCLEOLIN, CHD7, CLUH, PRIM1, ENO1, FAM13A, HSDL2-AS1, CERS1, YEATS2,
NSG1, SENP3, SCML2, UBE4B, HMBOX1, PNCK, SPTBN5, MINK1, BTBD8, SLC17A7, CAD, KLHL23, PER1, MRI1, PPP1R3E, GPR62, GNAT2, PHOSPHO2-KLHL23, POLD1, SNRNP200, USP13, KDM6B, MRPS23, ZNF691, EXOSC5,
KCNH4, DDI2, SSX2IP, FZD3, PAPSS1, LSM4, FOXO3B, C1QBP, RCOR2, C12orf60, ADGRV1, NDFIP1, ACVR2B, MIR1204, GEMIN4, TAS1R3, CDKAL1, DHX34, LIG3, SNORA56, CMSS1, SEMA3G, SLC2A4, PTOV1-AS1, ZNF462,
NCBP3, FHAD1, H1-10, KDM1A, PAXBP1, ROCK1, LOC644961, PRPF8, SERBP1, XPO7, TLCD3B, CCDC124, TMEM260, RHOT1, XPO5, RPL26, NR2F6, MAP3K15, TMEM97, ARL6IP6, KATNB1, NHLH1, MED12, UNC5B, FAM162A,
SARM1, FAM13A-AS1, TIMM50, LOC100128288, FOXJ3, PPAT, WARS2, GPR180, DDX55, RANGRF, TBR1, NSUN4, PPM1N, KXD1, SHPRH, POLR2D, MVB12B, TMCC2, KNTC1, SYT2, PPM1L, PIGL, CAVIN4, PAPLN, CDKL5,
GPC2, PI4KAP1, CHRNE, BOP1, REEP1, LMOD1, SMG6, GAREM2, SNORA50C, SHPK, SRR, RAD23A, FBRSL1, PDIA5, LOC100507373, PRR3, DYRK4, GIPR, AANAT, SNORD65, ZNF496, PAFAH1B1, SYNGAP1, GLOD4, MSH5-SAPCD1,
TMEFF1, AARS2, SERPINF1, NEURL4, ATP11C, ZNF609, CNBP, SCO1, FAM184A, CPNE7, TEDC2, MSH5, LRRC37BP1, PSD, ARHGEF25, DCHS1, SLC4A1, BCOR, TMEM151B, PDCD2, TTC31, HK2, PDK1, C17orf75, KIF17,
SMPD5, SLC25A35, PITPNA, RTBDN, E2F3, CHAF1B, GPSM1, RBFA, RLIM, EXOC3L1, ISYNA1, ASIC1, FBL, UBXN7, KIF1B, POLA1, FARSA, ENC1, RIOK1, SLC46A1, CCNT2-AS1, RMP64, TMEM170B, SSBP4, PTPN13,
RBMX, CPLX1, STMN1, LMBR1L, SNORD20, HTATSF1, SARS2, UMAD1, MEIS2, RTN2, JARID2, KPTN, CAMSAP1, PTAR1, HNRNPA1, NLGN2, DIAPH2, RHOT2, AKAP6, PLCH2, POLR1B, PRMT7, MRM3, CNTLN, TMEM145,
GTF3C2, RRP1B, SLC8A2, GADD45GIP1, TLE3, CACNA1G, ELAC2, FUZ, NDRG3, SNORD49B, SLC12A6, SNORD4B, CELF3, VASH2, C1QL3, RCBTB1, PAPOLG, OCEL1, MED9, UTP25, GNL2, ANKRD65, ASIP, CLASP1, DIPK2A,
TSPAN18, CCER2, MSANTD3-TMEFF1, KLHL15, SINHCAF, TTC7B, LPAR2, VMA21, RIF1, HUWE1, LINC02210, CTC1, ARMC6, LRP4, NOC2L, OSGEPL1, KLHL29, APOBEC2, UTP11, CCDC88A, RNPS1, EPN2, GTF3C1, WASF1, ZBTB26,
ZNF8, TOMM70, FNDC5, KHDRBS1, NUMBL, INTS9, TOP3A, RNF220, SCAPER, RBFOX3, DLL3, MATK, WBP11, TTC3, ALG10B, VANGL2, WDR3, ATP8A1, TMEM198, RASL10B, MIR3917, DNM1L, DRG2, ACVR2A, HDAC2,
JUND, TAF4B, RBM10, MDN1, DET1, PHOX2A, TBC1D24, DHRS13, ACBD7, MYH10, SMC1A, CARMIL3, RTN4R, FOXK1, TRIR, KSR1, FBXW9, CHRM4, GTF3C2-AS1, ZNF286A, MIR17HG, ADAM11, PFKM, UQCC2, BOLA3-DT,
SOX12, MRPL37, MED14, EHMT2, PRMT1, C15orf61, RUNDC3A, TTLL4, ATAD5, TET1, SEMA6C, CASC3, DVL1, SCMH1, ANK2, RAPGEF5, BSN, DIS3L2, SDHAP1, GID4, CHRNA3, BRD4, ARHGEF6, NDUFA9, EIF4B,
PHOSPHO2, CMTR1, JPH4, SLC29A1, LTA4H, PTMS, MARS2, INTS11, RB1CC1, SCML1, HSF2, LRP4-AS1, RNMT, HSP90AB1, DTD1, NEDD4L, NAALAD2, ROGDI, NONO, VAMP2, RAB3A, RBMXL1, DDN, ADGRL1, BTRC,
UBA52, ABCB7, TRAF3IP2-AS1, GAA, DOCK3, CLASRP, USP2-AS1, PTENP1, DNMT3A, UCK2, MAPK12, MYCL, SPTBN4, EML4, KLHL17, DLGAP3, MYH3, PLK1, PRPSAP2, MRPL30, PAM16, SNHG29, NIT2, NELFA, CHN1,
IGFALS, MIR3934, SAPCD1, TNKS, ARHGEF9, SCAP, GEMIN8P4, RRP1, UBE2S, MDC1, PTPRN, SLC25A11, ING5, SMIM13, PDE2A, RMND1, PUM1, PNMA2, ACACA, NT5M, U2SURP, DCAF16, LYRM4, SMAD9, ACAP3,
SNORD32A, IGF2BP1, CHCHD6, OBSL1, SNRPA, SLC25A39, VPS13A-AS1, PWP2, MATR3, ABCE1, TWNK, RSKR, STON1-GTF2A1L, TOMM20, NATD1, MATCAP1, CROCCP3, GPRASP3, DDX1, BRSK2, EXTL3, SLC60A1, DKC1, MRPS26, CDK8,
LOC439994, RUVBL2, FAM186B, LANCL1, CBS, INSRR, PODXL2, ITGA2B, FBXO46, NOP53, DHDDS, NANP, H1-10-AS1, ZKSCAN2, TTBK2, GAL3ST3, VPS13A, ASTN2, ZNF507, BTBD3, SLC13A3, STON1, MVB12A, ALOX12B, PRRT2,
PPP1CC, UPF1, SKIDA1, BAZ2A, SNORD103A, PPM1E, AK2, PRRT1, COX10, KCP, FUBP3, BAG6, ERN1, RPL5, PLEKHA5, ASB3, SMARCA5-AS1, FKBP8, MBTD1, NT5C, RNASEH2A, STAG2, HIC2, C14orf93, FAM117B,
IMMT, ARID1B, MTNAP1, SAT2, FUNDC2, GPRASP1, NASP, PAN2, NMRAL1, NLK, PREPL, GPR75-ASB3, WRN, KDM1B, TAF1C, UNC13A, CDT1, HES6, TIAM2, ALDOC, MDM4, NXN, CNTROB, ACVR1B, DQX1,
KLHDC3, ENO2, WASH2P, LRIG2, LOC100506276, AGTPBP1, GLCCI1, ELP2, EIF2B5, MTF2, GRIK1, NKAIN1, ZDBF2, RPH3AL, AMBRA1, ZNF784, RAI1, RERE, TMA16, LOC100507547, CCDC150, STK25, AIRIM, RASD1, USP2,
ZNF598, CEP128, KIF5A, URB1, KCNH3, MCM2, RRP9, USE1, HDGFL3, SYN1, COX11, ZBTB39, ZNF853, ZNF286B, BRD3, MIR9-3HG, FANCB, SLC39A10, NUP133, ZSWIM4, MAST3, UQCRH, GDAP1, MPHOSPH9, SNHG4,
NLE1, RFC4, DTNB, GTPBP8, CSNK2A1, RAD54L, AMN, IGF2BP2, SNIP1, GRAMD1A, GSE1, ZBTB34, RPAP1, WDR27, NUP160, NDUFB11, RND2, HP11026, LSM11, TSPAN7, URB2, SMARCD1, CACNA1C, STK26, PPP5C,
TNPO2, USP11, ZNF529, EPHA10, BBS5, HSPA12B, IFT20, PEX5, GPRASP2, PLXDC1, ARID3B, MTIF2, NRXN2, ALG13, WDR33, ICAM5, NACAD, MIR3610, NBAS, FMNL2, ZSCAN2, SNORD95, GPSM2, RPL37A, MIS18A,
AGO1, SMARCA4, RPF1, ANKLE1, TECPR1, NDUFB7, PPT2, ARMCX5-GPRASP2, SENP3-EIF4A1, CILP2, MMD, MKS1, FOXO6, MAT2A, ZC3H10, XPO1, MAK16, TCF12, ZKSCAN8, NCAPH, DRD4, LOC344967, AGO3, MIR4743, TTN,
LAG3, KALRN, RBM12B, DNAJC18, SECISBP2, LOC729088, KANSL1, MPP2, UBE2O, BRWD3, POLG2, FGF11, PRICKLE2, SHROOM2, SERGEF, PHKA2, TBL3, AREL1, TBC1D15, THSD1, GGT7, AAAS, MRPL2, KCTD6, CTDNEP1,
CITED1, ACLY, TMEM237, CSPG5, L3MBTL1, RBBP9, METTL8, MIB1, TUBB2B, GGA2, POLR2H, PPM1D, SCLY, MEIOC, SEMA3F, SFSWAP, GNAO1, WDR35, UBALD1, PCNX1, HDDC2, RPL7L1, PBX3, LDHB, MID1IP1,
MIR4712, STX1B, KLHL24, FAM222A, KMT5C, CCDC25, CCNF, LIG1, ZDHHC17, CYP1B1, ATP2A1, FANCE, IKZF5, ANKRD46, MIR943, BAZ2B, MAN2C1, MCM6, PHF14, PDZD4, USP22, EBPL, BNIP3L, KHDRBS3, EP400,
SNORD104, GATAD2A, ADGRA3, HSPA12A, UBA3, ZBTB37, COA1, ZNF608, LOC100507656, MXRA8, MIR3658, RPF2, REC8, HSPD1, BICD1, PSPC1, MAML3, IGF1R, ORC4, SUGP1, SNORD42B, COL27A1, DCAF15, RPL18A, WDR12,
LOC100506286, CAMTA1, NBEA, GCFC2, ZNF532, MRPL10, PRPH, FRS3, REXO4, TTC28, YPEL1, ENTREP3, RPS2, DHRS2, TRMT1, TAB1, TMEM161A, PCCB, DGKD, TLK1, TTYH2, RCC1, URI1, SPATC1L, ZNF445,
SACS, DCTN1-AS1, VEZF1, RPL35A, FHL1, CEBPZ, ECSIT, HEATR5B, ZMYM3, ARHGAP19-SLIT1, AKR1A1, GPATCH8, MMP24, NDUFAF7, RPRD1A, PFDN2, TMEM266, MAP3K13, DNAJC6, CNNM3-DT, GTF2IRD1, OLFM2, CEP97, SUGP2, SLC37A4,
GPR162, SLC60A2, QTRT2, NPR2, CLK2, LUC7L3, TULP4, OTUD3, ADGRB2, KYAT1, NEO1, SH2D2A, PUS7L, ZNF638, DCAF7, EXOSC10, MIR4749, ALKBH2, CERS6, UBA2, LOC100653137, MLST8, MTX3, KCTD17, IFT140,
FAF1, LRRC47, PPP1R12A, BATF3, SUGCT, SLC19A2, PINX1, DAZAP1, CDH23, DPP7, PLEKHG4, MAP1B, SUPT3H, MAGI1, LOC284009, GPM6B, PLEKHA8, C17orf100, ISOC1, SLC7A2, HNRNPR, ANKRD53, MRPL20, CEP85, NUP88,
PRP4K, DAP3, KCNIP2, GRK5, POLR3A, LTN1, CNNM2, MTCL3, CDK5R1, ESF1, ZZZ3, TRMT13, PRPS1, LINC00652, EPB41, ZNRF2P2, KIDINS220, RSL1D1, SCARNA13, TGFBR1, GPR153, NOP14, RTN4RL2, RAD21-AS1, SNRPD2,
ANKS3, PCIF1, POLE, IL11RA, VCF2, TADA1, LRCH1, GRK3, MXI1, GPRIN1, MAU2, TCERG1, DCAF17, SCAMP1-AS1, SV2A, WDR54, B4GALNT4, REX1BD, ATXN7L2, PRELID3A, SLC23A2, AARSD1, TRIM28, SLC6A8, LRRC8B,
CNNM3, HDAC6, TNPO1, EOLA2-DT, AKAP9, CKB, DDX39A, CABP7, USP3, ROBO1, C9orf72, LRCH3, ODC1, NTHL1, SMYD4, SLC29A2, WDR48, BIN1, DNM1P35, ZNF460, NOC3L, KIF21B, ATAT1, TMEM38B, UNG,
ALMS1P1, RAB11FIP4, SCAMP5, PLA2G12A, CHD1, KCNQ4, NUDT4, ARF2P, DNM1, DDX49, CHRNB2, LAS1L, TSNARE1, ITGB1BP2, ESD, DHODH, THOC5, HNRNPH3, PTOV1, DNAJC12, BCORL1, GKAP1, ABHD14A, PIGS, HTRA2,
ECPAS, ZC3H8, RALGPS2, MSH6, SCAF4, CPT1C, PRKCI, HEMK1, KPNB1, CENPH, RANBP2, RUNDC3B, KLHL31, IGFBP2, NUDT16, MPI, NUDT1, UBE3D, CAMK2B, THUMPD2, HMGN5, PAIP2B, RPS6KL1, RGS5, SNORD110,
TIMM17B, HACL2, EIF4A1, BARD1, BNIP3, DIPK1B, ADNP2, VARS1, DST, LOC284023, NR2C2AP, DPH2, SNHG17, BBS10, PRO0611, ABHD10, GNL3L, TBC1D25, TOP1MT, MEX3A, DCP2, FCF1, ENO3, ZNF219, NKRF,
QTRT1, STRN4, PTPRF, RPL11, UBE2F-SCLY, IPO5, CLIP3, BACC1, XTBD1, ZNF740, TET3, SNORA68, SNRNP48, NSUN6, TMEM242, RPL3, SHF, PDE6B, SPAST, DPH5, ACTR5, KREMEN2, SRSF4, SPAG5, WDR83,
PHF8, ELP1, NCOR1, CELF6, PRDX4, E4F1, EOGT, CCDC138, SFXN2, FIZ1, VWCE, GNL3, MLF1, SCAI, LOC646903, CHD4, LOC728024, LINC00471, RNFT2, MIR4737, FBXL20, GNAL, ABCA3, ZFR2, MAPK8IP2,
EIF4EBP1, THSD1P1, AMIGO1, NAF1, SKP2, SLC4A8, ZNF385C, ZNF333, MIR570HG, ZNF232, EZH1, PANK4, TBP, TFB1M, PRRC2B, GRIK5, COQ8B, STAT5B, PSTPIP1, CCDC14, TNK2-AS1, AKAP8, NAP1L1, NOTUM, LOC100270804,
CENPF, SPEN, BCS1L, ZNF749, MEGF11, WDR31, VTN, CDC7, PAQR3, HAUS6, MTHFD2, PRPF40B, ZNF516, B3GAT2, POLD2, ZNF791, MIR3153, EXOSC2, MAP2K7, POMGNT2, DTX3, MANEAL, INTS2, UNC13B, BZW2,
BRWD1, SMC3, ATAD3B, PPIL1, GABPB1-AS1, RBM15, ZDHHC23, RPL23A, ZBTB18, CDC40, SNX30, FTSJ1, DPY19L2P3, USF3, NAA38, WASHC1, COPS3, TCP10L, MLLT10, TMEM121B, CTIF, PUS1, PPT2-EGFL8, TMEM88, DDX51,
PTCD3, GART, RPS3A, APBB3, ERMAP, FRYL, SLC25A6, RGS16, RPS11, SLC43A2, CLN6, SREBF2, PARP1, SCAF8, TRIM9, MIR639, PDHB, NOL9, ZNF692, FBXO45, FBXL15, BBS4, TSR2, COA7, VPS37D,
SNORD10, FBXL16, FAM161A, C2, GLDC, SRRM2, GOLGA8A, CTU1, SLC27A5, LTBP4, DYNLT2, DRC3, UNC79, ZKSCAN8P1, TTLL7, RSPO1, RPS9, PGRMC2, TARS2, TBC1D30, NREP, EEIG2, PIANP, DENND1A, RPUSD3,
ZNF695, HPDL, GLUL, ERFE, SNORA48, ZNF512, ECI1, INHBE, ZNF589, RPL18, ZNF397, ATF2, KTN1-AS1, TAS2R68P, SNORD19, MMACHC, KLHL3, LOC100131564, FMNL3, MTURN, STXBP5L, OSBP2, PPP4R4, CCDC77, CHTOP,
MRPS5, MZF1, RNF44, PRELID2, STARD9, ATRX, TMEM38A, DNHD1, EIF4G3, FADS1, CDK5RAP3, WRAP73, SPAG17, HCN3, BRSK1, LOC100289092, AMHR2, EPS15L1, KAT8, MIR1226, TECR, SBK1, KDM5C, ALX3, RPA1,
NT5DC2, FANCA, IQCB1, UBQLN2, PHKA2-AS1, NYNRIN, RPS10-NUDT3, IL17D, SIKE1, ACMSD, TTC21A, PARP11, SYMPK, CAND2, RPL36A, UPF3B, LYPLA1, SNRNP70, RUVBL1, ZNF202, HNRNPL, GTF2H4, LOC285074, USP30, NAPB,
CAMTA2, SEZ6L2, ATP13A1, ANKRD36, YIPF4, RTTN, GOLGA8B, ATP5F1A, LRRC40, AHCY, MRTO4, ANK1, FBXO5, TOP2A, DLX4, ILF3, LOC100130950, SLC35H1, SLFNL1-AS1, FIG4, FBXO41, LOC100131347, SOCS7, RMND5A, ARL5A,
HSD11B2, ATG4B, TNRC6C, JAM3, TUT4, KANSL3, LATS1, ZC3HAV1L, MIR570, PKD1, HOMER2, FAM171A2, TRIM65, JRK, CCDC181, TMEM151A, SLC38A1, CLCC1, PPFIA4, WNK2, RPA2, THAP9, ABCC4, ABCC1, PKN2,
PIGF, ZNF483, MIR497HG, ZNF30, SLC22A23, GALK1, ZBTB11-AS1, SBNO1, LSM6, SRSF1, POLR1E, LRPPRC, TIMM8A, N4BP2, SPAG8, LOC642423, ELP3, PHKA1, LOC554249, KNOP1, TCEA3, ZNF639, RPL28, TBKBP1, PNKP,
MSH2, TMPRSS6, WDR81, DRC2, WDR43, RORA, ENTR1, TXNL4A, C9orf40, OGT, LOC284600, RIMKLA, NDC1, CPD, GREB1, YBX1, CRACD, KIF3C, NCKAP5L, MEAF6, RSPH9, CCNL2, RNF168, FRMD3, PNPLA3,
LOC100293704, RPS16, RALGDS, GABBR1, PNPT1, NDUFA13, ZFYVE9, MIR25, AKT2, PSMG4, CBLB, LSM2, RAC3, TXLNG, TMOD2, CNPY3, SRM, RHBDD1, NEURL1, PIMREG, SNORA71B, ODAD4, TMEM69, HCFC1, TUBA1A,
TMEM169, ZNF239, HMGN2, SNORA9, SAFB, INTS1, RNF167, AGO2, MCTS2, SNORD84, PAXBP1-AS1, RAPGEF4, EYA3, ARL5B, ARHGEF26, MCM4, SENP7, VPS36, EIF2B3, C20orf96, AQP6, ARHGAP32, MYO7A, GARRE1, TUBE1,
MSH4, WIZ, CHEK2, SRPK1, PFDN6, EEF2, CACNA2D2, RBM28, USPL1, LOC100506235, SPON1, FDFT1, TSPAN5, DLEU1, AHI1, SMARCC1

Low expression (67):
- SETDB2 (SET domain bifurcated histone lysine methyltransferase 2)
- ST7-AS1 (ST7 antisense RNA 1)
- SIAH2 (siah E3 ubiquitin protein ligase 2)
- CAB39L (calcium binding protein 39 like)
- RFFL (ring finger and FYVE like domain containing E3 ubiquitin protein ligase)
- SLC22A5 (solute carrier family 22 member 5)
- IQGAP1 (IQ motif containing GTPase activating protein 1)
- NADSYN1 (NAD synthetase 1)
- AAGAB (alpha and gamma adaptin binding protein)
- RBKS (ribokinase)
- RFESD (Rieske Fe-S domain containing)
- ST7-AS2 (ST7 antisense RNA 2)
- RAD51L3-RFFL (RAD51L3-RFFL readthrough)
- FRMD8 (FERM domain containing 8)
- PRKCE (protein kinase C epsilon)
- LOC153684
- DTX3L (deltex E3 ubiquitin ligase 3L)
- DIS3L (DIS3 like exosome 3'-5' exoribonuclease)
- ST7-OT3 (ST7 overlapping transcript 3)
- ATP6V0E1 (ATPase H+ transporting V0 subunit e1)
- PSKH1 (protein serine kinase H1)
- CYB561A3 (cytochrome b561 family member A3)
- DANCR (differentiation antagonizing non-protein coding RNA)
- CFLAR (CASP8 and FADD like apoptosis regulator)
- TAPBP (TAP binding protein)
- USP46-DT (USP46 divergent transcript)
- PARP9 (poly(ADP-ribose) polymerase family member 9)
- ST7 (suppression of tumorigenicity 7)
- SNORA26 (small nucleolar RNA, H/ACA box 26)
- P2RX4 (purinergic receptor P2X 4)
- TAP1 (transporter 1, ATP binding cassette subfamily B member)
- ZNF777 (zinc finger protein 777)
- ZFPM1 (zinc finger protein, FOG family member 1)
- TRIP11 (thyroid hormone receptor interactor 11)
- TRIM56 (tripartite motif containing 56)
- STX4 (syntaxin 4)
- PSME2 (proteasome activator subunit 2)
- DDX60 (DExD/H-box helicase 60)
- SP110 (SP110 nuclear body protein)
- PRR34-AS1 (PRR34 antisense RNA 1)
- TMEM165 (transmembrane protein 165)
- KRABD5 (KRAB domain containing 5)
- PLEKHA2 (pleckstrin homology domain containing A2)
- MIR3936HG (MIR3936 host gene)
- FBXO4 (F-box protein 4)
- CASP7 (caspase 7)
- FADD (Fas associated via death domain)
- CARINH (colitis associated IRF1 antisense regulator of intestinal homeostasis)
- ELOVL1 (ELOVL fatty acid elongase 1)
- SQSTM1 (sequestosome 1)
- TMEM9B (TMEM9 domain family member B)
- TRIM78P
- SLC67A1 (solute carrier family 67 member 1)
- LDAH (lipid droplet associated hydrolase)
- IFIH1 (interferon induced with helicase C domain 1)
- LOC100507412 (uncharacterized LOC100507412)
- IL6R (interleukin 6 receptor)
- ATP6V0D1 (ATPase H+ transporting V0 subunit d1)
- LOC648987
- USP46 (ubiquitin specific peptidase 46)
- DAP (death associated protein)
- UBB (ubiquitin B)
- MAPK9 (mitogen-activated protein kinase 9)
- AHRR (aryl hydrocarbon receptor repressor)
- ERBIN (erbb2 interacting protein)
- TPM3 (tropomyosin 3)
- BRMS1 (BRMS1 transcriptional repressor and anoikis regulator)

Gene list: NCI-H82
